N-acetylneuraminate biosynthetic process
Canis lupus familiaris, Gene Ontology annotations

The chemical reactions and pathways resulting in the formation of N-acetylneuraminate, the anion of 5-(acetylamino)-3,5-dideoxy-D-glycero-D-galacto-non-3-ulosonic acid.

Identifier: GO:0046380
Synonyms: N-acetylneuraminate anabolism; N-acetylneuraminate biosynthesis; N-acetylneuraminate formation; N-acetylneuraminate synthesis
Parent terms: is a N-acetylneuraminate metabolic process; is a amino sugar biosynthetic process; is a carboxylic acid biosynthetic process
Aspect: biological process
Evidence codes: IBA biological aspect of ancestor; IEA electronic annotation

Genes annotated directly (3):
- A0A8I3PCY4: involved in, IBA; IEA
- NANP (N-acetylneuraminic acid phosphatase): involved in, IBA; IEA
- NANS (N-acetylneuraminate synthase): involved in, IEA
